Factor: HCFC1 (host cell factor C1) (part 3 of 4)
Species: Homo sapiens
Database: GTRD 20.06
Method: at least one ChIP-seq meta-cluster of the factor in the promoter, -1000 to +100 bp from the transcription start site

Bound genes, continued:
LINC01623, ATMIN, ZNF407, SNAPC3, AGBL5, ZKSCAN8, ATP5MC1, CEBPG, PRPF40A, RPL14, FIGNL1, ZNF783, IGF1R, ENSG00000259595, FASTK, ENSG00000260729, TRIM67, MFSD11, MAFG, GPANK1, PCCB, SKP1, ZNF317, SOCS7, DIAPH3,
CFAP410, DCLRE1A, AC115618.1, ENSG00000260281, VCF2, EPN1, GGACT, METTL13, CLASP2, PPOX, ENSG00000273269, HERPUD1, ZNF566, SEC61G-DT, RCOR3, SLC25A17, JAG1, MASTL, UBTD1, DEGS1, CETN2, SENP6, E2F2, BORCS7, PGD,
TMEM42, ITPA, ENSG00000256100, NEIL2, LRR1, TM9SF1, METTL5, ZCCHC7, SEC63, GANC, POLG2, ENSG00000233825, CTB-30L5.1, C19orf12, ESYT2, AP000347.2, MRM3, LINC00612, RAI14, EVA1C, MAPK8IP1, SLC67A2, VPS45, CHMP3, TERC,
TAOK2, CRAMP1, BTD, OXSR1, ARL6IP1, MRPL12, LSM1, DNAAF10, SLC25A25, ENSG00000235159, METTL4, DCPH1, FGF14-IT1, RPA1, PTPRU, MRPL3, PHC2, TAP1, EBI3, ENSG00000231154, RMDN1, CPNE7, HNRNPAB, U2SURP-AS1, CGGBP1,
SLC39A6, RPL4, PLA2G6, SETD4, ZNF426, STAMBP, CAPS2, TMEM14B, VPS9D1, AFF4-DT, ZNF18, SFT2D3, JRK, AATF, AC108488.1, BCL7C, CUTA, CLHC1, GOSR2, ZNF260, POLR3GL, ENSG00000240063, RECQL4, VSIR, H6PD,
SNORA21, MRPL24, LINC01011, ILF2, NUDT17, ENSG00000228274, ASPHD1, ABCE1, LTBP3, HERPUD2, CASP2, CDC42BPB, MPDU1-AS1, WDR45B, ZFAND5, RTL8A, MIR4716, PRKRA, LBR, ABLIM2, TTC28-AS1, USB1, ANKRD17-DT, PACC1, YIF1A,
ATP23, PTK6, FSAF1, FAAP20, FKBP1A, ERI1, AC010325.2, ENSG00000267475, NPM1, RPA2, EGR1, MAF1, SEC11C, NAPRT, ZNF224, GPR146, MSH2, ZNF251, LINC03146, NUDT3, EPS8, CFAP68, EXOSC9, RNF216P1, RMND5B,
MIR4733, ENSG00000250264, ZSWIM9, TMEM182, WFDC10A, CLBA1, ZNF678, SMC4, LINC01684, ZNF41, ENSG00000233058, DNAL1, ENSG00000260000, APOL6, DNAJC2, DHX36, CCNL1, VIM, RPL37, SELENOS, PRC1, PSMD5, ENSG00000233396, MRPS34, SCFD2,
ENSG00000154874, ATRN, ENSG00000262660, GNAZ, AHI1-DT, AGPAT1, ENSG00000260219, TOR3A, ZNF280B, GPHRA, MTA2, SEC14L1, TALDO1, DEF6, ZCCHC10, RTEL1, NGDN, ENSG00000253234, RASSF1-AS1, CDC27, H4C3, PSMF1, CDH13-AS2, RAB5A, SMC1A,
ZKSCAN1, PET100, SFXN5, ENSG00000260093, MIR4453HG, PJVK, RPPH1, ENSG00000236352, DNAAF19, EID2, TMEM74, TOP6BL, ENSG00000230124, ENSG00000231840, MICOS10, WBP2, REV1, MTIF3, GNPAT, SNORD48, ABR, PLXDC1, PEDS1-UBE2V1, CHURC1-FNTB, ZNF121,
TIGD2, TMC4, ARHGAP33, KPNA6, TMEM140, BAZ1B, SBDSP1, AL645939.4, TMEM9B, ARID2, ITPR1-DT, HAT1, Telomerase-vert, LRCH3, OSER1-DT, ENSG00000225046, CSE1L-DT, SLC25A27, TUBB, THBS3, EOLA2, NET1, RPL7A, RTTN, IPO4,
PIGG, ENSG00000215067, HPCAL1, CCDC34, ZNF155, CTSA, AMZ2, ENSG00000279809, DNAJC3, YTHDF1, AC012615.1, LATS1, PATL1, HM13, GPATCH3, TATDN1, ABHD10, ENSG00000281126, PMP22, ZNF414, HTT-AS, PIK3CD, RNF138, THOC5, ENSG00000258677,
CEP131, MIR4470, CDH24, PLCD3, SLC12A2, AC008667.3, MRPS18C, B4GALT3, UBAC2-AS1, DDX23, ENSG00000253819, TELO2, VEZT, OPRL1, SET, NR1H3, LSR, LTO1, URI1, SCYL3, ENSG00000258384, PLEKHJ1, ENSG00000226445, AC021188.1, CDC42,
BRSK2, POU4F1, PHF20, KIF18A, RPL34-DT, VTRNA1-2, MIR7-3, RAD17, SLC25A16, IQGAP3, SUPT3H, PIGW, MCM8-AS1, C1orf216, OBSCN-AS1, RBM8A, C6orf47, NDUFAF7, RGS9, CCAR1, MILIP, SEPTIN7P9, JPX, TMCC1, AL645608.1,
LSG1, FABP5P3, JARID2, PAFAH1B1, AGGF1, MFF-DT, WDR83, ATPAF2, POMK, FLJ38576, PRPSAP1, RHBDD2, AC022098.2, ENSG00000272677, DNAJC11, ZZEF1, STIM1, WWC2, DMGDH, SMS, KRCC1, EZH2, PDLIM7, KMT5B, LYPLA1,
RBCK1, SNORA14B, TREX1, KIAA0319L, SUPT6H, RTF1, CD99, JUND, DNAAF8, ENSG00000254553, PSMC3, SKIC2, PANK3, SNHG8, TRIM37, EXOSC1, ZNF398, ENSG00000241146, TSLIG3B, AL133467.2, ZNF562, MRPS21, ECPAS, TMEM186, CAMKMT,
NGLY1, CUEDC2, ENSG00000227262, IFT172, MOAP1, ENSG00000214347, C2CD5, ARHGEF39, CRYZL1, SIK3, ZNF721, DNAJB5, RBBP6, LOC105369167, AC138207.4, RPLP1, ADM, ENSG00000253172, MXRA8, RICTOR, RTRAF, ENSG00000260007, ARNT, CYCS, DNAJC25-GNG10,
SENP3, RBM14, ENSG00000255427, WDR70, LNPK, MSH6, INO80, RNF26, SYNM, ENSG00000255292, OAZ2, ARHGAP4, URGCP-MRPS24, AL590787.1, LINC02985, DDX53, ENSG00000260101, ANKS3, NDUFB2-AS1, CDYL-AS1, UBQLN1, ENSG00000272192, ZNF692-DT, WAPL-DT, LMTK1,
PAXIP1-DT, PRELID3A, EOLA2-DT, BUB1, AF213884.3, TRAPPC8, ENSG00000220804, FAF2, RAD52, ACKR2, EML6, UBQLN4, TMEM170B, MOB4, CAPNS1, SZRD1, RNVU1-2A, PRDX2, LAMTOR4, FXR1, ZGRF1, RN7SL525P, HOXB5, INO80E, ZNF485,
CTDSP1, PLPP7, EFEMP2, ENSG00000261431, ARL5B, TGIF1, PHYH, KDM5B, ZNF502, FLYWCH1, SNRPA, GIN1, CALU, TMEM62, HSPA2, GRIK4, SMARCAD1-DT, PIK3R2, HEPH, TMTC4, AHCYL2, LINC00667, ZNF890P, DHX30, EAF1,
AC104662.2, CCDC57, MYO9A, PDCD6IP, TMEM17, C16orf86, TECPR2, PGAP4, SOD2, ITGB3, TNFRSF10A, RAB35, POLR2J2, GRK2, ENSG00000262728, ATP6V1G2-DDX39B, FDX2, SLC35D1, KLF6, CCDC90B, PIGL, NACC2, SEC23A, AC010327.5, MIR4674,
CWC22, USP7, BLOC1S2, SASS6, UTP14A, RBM18, SHARPIN, AMOTL2, COQ2, RNVU1-19, PPP5D1P, PKIG, GLYR1, ZNF133, MCIDAS, TOMM7, PEX13, GPD1L, NDUFV2, AK1, H2BC21, MYCBP, THAP5, ZFAND1, RBBP4,
TRCR1, ENSG00000252211, ACTN4, SIAH1, GABARAPL2, C22orf46P, ANKZF1, CTNND1, DECR2, ZNF574, MBNL2, SEC23IP, ARHGAP9, FASTKD4, ENSG00000256966, ZNF271P, ZMYM5, PARP14, AL035701.1, ANKRD40, ENSG00000267360, BHLHE40-AS1, MTX3, FAS, AC090115.1,
CEP164, VPS33B, ADAMTS6, ENSG00000228175, ZC2HC1C, CCDC61, MSH5-SAPCD1, CPSF7, SYNJ2, IAH1, KIN, BUB3, ZNF568, EEIG2, BBX, ZNF280C, RFX5, BCL2L13, ACAA1, ZNF768, TSNAX-DT, TUFM, TIA1, ENTPD1-AS1, AKT1S1,
SOCS2, TMEM63B, GADD45B, TXNDC11, FAM234B, EIF2AK1, FNDC5, CCDC159, SCAF1, JADE3, MRPS2, MLF2, TUBA3FP, STAG3L5P, SUPT16H, AC135048.3, ARL3, PSMG3, ZCCHC9, MED14, CTNS, IER5, ADISSP, CEP55, VAMP7,
LOC105373496, ENSG00000274922, FZD2, ZNF585B, FBXO15, RAB4B, GNAL, PEX7, CEP112, GSDMD, CASP7, LSM12, MSANTD2, ENSG00000264545, MYDGF, CCNG2, HEY1, COQ5, SYVN1, ACTR2, IFIT1, UBA52, RNU6-2, AURKA, FMO5,
TMEM242, IREB2, LUC7L, RNPC3-DT, C8orf44, C1GALT1C1, POLR3E, MGRN1, SAYSD1, PRSS27, PDHX, MRI1, DUSP5, ACTR8, RSPH14, MTG2, CASC9, WNT10A, CALD1, PDS5A, BTN3A1, CYB561D1, METTL9, ANKRD49, ZNF227,
ENSG00000139323, AL139412.1, FGGY, ENSG00000253320, PLPPR1, ASB6, HSF2, CHMP6, IQSEC1, INTS2, PIP5K1A, PRR29, SLIRP-OT1, MRPL22, FDXR, ENSG00000203441, FAM204A, UTP23, INPP5B, SERBP1, PDE4C, GON4L, TP53BP1, ZNF655, STK16,
INO80D, EHD4, MATCAP2, PANX1, LOC101927702, CDK10, AC007834.1, ENSG00000249650, AC142472.1, ARL6IP6, PIH1D2, USP43, AL358472.4, GTF2IP4, PRPF39, MIR3928, KLF2, ENSG00000277460, RNF168, PHLDA1, ZNF223, ENSG00000257488, AP000769.2, TMEM134, QSOX2,
TRAIP, ARMC2, TMPO, CFAP91, ISY1, GATAD2A, AC078929.1, SECISBP2L, SBNO2, TFG, USP3, IGFL4, ENSG00000224467, ENSG00000279257, POLD3, LRRC8B, CDCA4, CLSTN1, SPHK2, TMEM109, PCYOX1L, RANBP1, TXNDC17, CHMP2A, ENSG00000267191,
NFKBIA, ACBD5, RASA2, NOB1, THAP7, NEK7, GOPC, RRM2, PSME4, CWF19L1, AC025283.2, ENSG00000244879, KCTD15, AC145285.6, ACSS2, ENSG00000256950, AL162171.1, ENSG00000263963, SRRM2-AS1, ENSG00000257512, CDCA3, LINC01128, GNPTG, VPS26A, RNU2-37P,
GPN3, RB1CC1, ENSG00000282870, RDH11, BAK1, CD320, ZMPSTE24, POP4, MTCH1, GMEB2, SLC38A2, ENSG00000188185, AMZ2P1, PPP1R16A, ZNF181, SAP30L-AS1, TPST2, METTL16, RIDA, ULK3, SNORD2, PIF1, CLINT1, CAPRIN2, QSOX1,
CXorf58, PRSS21, LINC01056, CFAP61, GSR, TIMCC, AATBC, TSR1, B9D2, IRF2BPL, POLA1, ATP6AP1, MAGEB1, CEP192P1, MRPL15, NME1-NME2, PYCR1, PGLS, POR, NQO2-AS1, DYNC1H1, NAA60, DRG2, ZNF561, EFNA3,
PSMC5, CCDC13, RABAC1, AC078846.1, ENSG00000263809, SUMO3, TTC41P, ENSG00000197182, KATNAL1, LARP1, HLA-DMA, HMGB3, VPS28, RNU5E-6P, ENSG00000260608, CLNS1A, ENSG00000280303, MAIP1, SNX9, ATG4C, SH2D6, DUT-AS1, RAB1A, POGLUT1, CHAC2,
PRR4, RN7SL736P, HSF1, GRIPAP1, KCTD21-AS1, ICAM5, PNRC1, NLE1, BAG3, PUM3, MC5R, AL391069.3, GPSM3, MAP2K7, SH2D3C, CCDC30, CEBPB-AS1, MIGA2, NSUN2, SHISA5, ZNF623, UNC45A, LINC00339, UTP3, TIMM23,
RNF149, IFT122, AP006287.2, STK35, RPUSD2, ZNF511-PRAP1, INTS8, MMACHC, ZNF524, FKBP3, NRAS, GOLGA7B, FAM222A, MCM3AP-AS1, TNFAIP3, PGAM1, UGGT1, RIGI, AP001269.4, ENSG00000267179, LRRC1, ZNF823, POLR2C, C5orf63, CEP63,
EPB41, PTER, HNRNPC, SLC19A1, RBM3, RUFY4, CEPT1, IDH3A, FMO4, PROSER3, CD27-AS1, C10orf95-AS1, ISG20, ECHDC1, NUP210, ENSG00000249494, DHTKD1, ZDHHC4, ZNF829, ENSG00000279114, MIR5588, AL009181.1, CHCHD2, RPL26, CETN1,
FOXRED1, ENSG00000268061, PRKAG1, CTDSPL2, ELMOD3, FARS2, BPHL, LINC02193, CCDC6, ENSG00000268364, AC099343.2, ZBTB10, AMDHD2, PDGFB, CCND3, ENSG00000181222, NR1H2, KCTD5, LINC01144, MECR, ZNF180, EML3, SEC61A2, SNORA78, XPR1,
PTOV1, DLX2-DT, B3GALNT2, MTRFR, SF3A3, PIKFYVE, FKTN, CCNQ, MUC12-AS1, FBXL5, ENSG00000260352, GLRA1, MORC4, MIR132, BLTP2, ATXN2-AS, ENSG00000234535, PAPOLA, QRSL1, CIDECP1, EPC1-AS1, GDI2, RAB10, GATM, TSPAN4,
ZNF276, SPPL2B, USP35, ABHD17B, SPATA33, PTMA, TXNDC15, RNF144B, UBE2I, ZNF770, AMN1, IDI1, DEPDC1B, EPCIP-AS1, SIAH2, HES1, SMIM10L1, ZNF699, CDC23, KPNB1-DT, ZNF432, KCTD16, LSS, PPM1K, PIH1D1,
LCN8, WDR73, ZSCAN30, KPNA1, ATR, TMEM217, ALDH9A1, FAM91A1, QTRT1, CNOT11, ZNF3, H2BC6, ZBTB41, MTDH, MAP3K6, ATG13, CASP8AP2, PLIN3, ENSG00000204055, MVB12A, SNRNP27, CENATAC, YJU2, LIPE, PRORSD1P,
PEX39, B4GALT1, CD63-AS1, AC005332.1, CAD, TTL, AC025766.1, BRME1, UMODL1, KCTD7, KHDC4, RNA5SP155, ABCF1, TMEM67, FKBP14, NIFK, KIF2A, POC5, GTPBP2, STX16, ATP5IF1, ENSG00000232098, CHRNB1, MSRA, IFT140,
COPB2, CSAG4, CIB2, CARMIL2, PPP1R13L, VPS50, C1orf35, ENSG00000228350, ATP5ME, FDPS, CTDP1, KCTD9, EXOSC8, NSMCE2, TOP1, EXOC3L1, XBP1, ELOA, AC008686.1, ENSG00000212978, LYSMD3, NR4A1, ENSG00000249085, HS1BP3, TXN2,
ENSG00000245910, RBPJ, BRAF, CC2D1B, ATP5MF, ZNF200, CDK11B, ENSG00000253882, USP54, LZTFL1, ENSG00000226200, NRXN2, FARSA, POLA2, NGRN, CPPED1, KBTBD4, ZFP37, RPS18, COPA, MIR212, NFX1, HNRNPH1, PNPLA4, SNORD60,
DPH1, PIMREG, C5orf58, ARL10, PPFIA4, PHTF1, GTF2I, RFC1, ENKUR, NOL11, ZNF615, FDXACB1, BAZ2B, MICA, PFDN6, ZNF778, PEX11G, SH3BGRL2, ZNF691-DT, VPS25, TIGD4, FADD, ENO3, ENSG00000261459, RBIS,
AC104389.5, SINHCAF, MIS12, TFPT, PTPN7, CPD, DRAP1, RP2, AF129408.1, COX8A, DPH5, VTN, AC012313.5, GOT1, TIAL1, CHP1, MIR320A, SAMD11, TRIM28, ENSG00000235042, ANKIB1, CPE, DTL, ADD1, MERTK,
FLNA, MAPK6, NPLOC4, IPO5, RNASET2, ZSCAN25, KIFAP3, TMSB4XP4, MRPL45, DPH6, LITATS1, PIGT, TMEM198B, RPL13A, AC116036.2, TBC1D17, GAPVD1, RAB11FIP3, ENSG00000260213, JUP, DIP2B, GLE1, RPL11, ENSG00000269533, TM9SF2,
TFAP4, RNU6-7, GNA12, POLR3C, RNF34, TMEM175, TMF1, LOC124901582, RPS3A, MRPL40, GGH, DTX3L, UQCRFS1-DT, AL020996.1, UTS2B, RAMAC, PITHD1, SLC20A1, RPAP1, RBM4B, FOXO3, LCORL, TRIM23, ENSG00000259784, LLGL2,
GPAA1, SSBP4, ZNF607, ACADVL, SKA3, SENP1, ZNF136, OGT, USP48, KCTD2, SNHG7, AC084018.2, FAM86HP, COA4, KLHL22, STAU1, ENSG00000272162, NDFIP2, GVQW3, B4GAT1, TSEN15, ENSG00000279753, HSD17B12, SMDT1, YOD1,
RIOX1, TCTN2, CEP97, MAGOH-DT, SPRING1, SH3YL1, FAM234A, ARID5B, FTSJ1, SPART-AS1, GLYATL1-AS1, DDHD1, ZNF28, PSMB6, PPHLN1, GPR3, TMEM18-DT, MIF, NUP62, ADK, SMPDL3A, COQ4, TCERG1, ENSG00000279227, ABO,
SRCIN1, ENSG00000279605, ATP13A4, PHF8, CDR2, BTF3L4, ENSG00000254779, ZNF891, RTN3, PFDN4, CALR, NSD3, ENSG00000269038, PLEKHM3, RNU6-925P, GSTA4, LINC01806, ZNF629, TLNRD1, PEF1, STRN3, DLGAP4, SLC38A12, SMG7, CFAP210,
ADGRF3, RAB7A, INPP5A, AC092944.1, ZNF700, ENSG00000260526, SGTA, ENSG00000235214, TFEB, SPINT2, DNAJC24, CFL1, TBK1, CBLB, LOC124904154, ATG5, SSR4, C22orf39, LINC00847, FAM219B, METTL21A, NDUFB10, GEMIN5, DNAJA2-DT, ENSG00000272896,
ENSG00000246334, PIGH, ZNF805, MIR142HG, ZNF561-AS1, SNX3, HEXA, MCTS1, DNASE1, GPR158, DYRK1B, MBNL1, IKZF5, ZNF670, ENSG00000259132, ENSG00000111850, ENSG00000272410, TBC1D13, PSMD4, UQCRB, AGO3, SPACA6, LARP4B, THG1L, ANKRD13D,
SERPINB8, ENSG00000225914, COLGALT1, ENSG00000267282, RMDN3, TOP2A, IFT88, ENSG00000245330, BRPF1, NRSN2, SERP1, AC005618.1, IFI35, EP400P1, PPM1H, ENSG00000257921, AC020978.4, SETD9, CLN6, PABPC1L, RRAGA, TMEM167A, DEDD, AC084125.1, KLHDC9,
SLX4, CHPF2, YLPM1, TREX2, NEU1, CLDND1, PGM2L1, SLC1A4, ADAT3, RBM17, RPP38-DT, MRGBP, ZNF767P, TMEM214, NUTF2, ZC3H12C, PLEKHA4, C5orf22, PRRC1, ENSG00000259066, TSPAN31, ENSG00000256632, AC073508.3, ENSG00000249378, WDR36,
THAP3, TCOF1, CDK18, COMMD5, PINK1, ADARB1, ZNF410, NUP98, C19orf25, H1-9P, AP001267.2, TNPO3, CSNK2A1, APPBP2, AIMP1, FPGS, OTUD3, ENSG00000272645, PITPNB, ENSG00000259080, LOC101928401, REDIC1, SF3A1, FAHD2A, ENSG00000272277,
FRAT1, SYCE2, PACS1, MISFA, MIR301B, ENSG00000260233, ELOF1, RPSA, AL031665.2, PCDH9, CSAD, PIGN, URB2, KIF3B, VPS8, ZFP14, GARRE1, TRAPPC6A, SKIDA1, SH3BP5L, GMDS, MAPT, EXT2, WWTR1-AS1, BAIAP3,
SLC29A1, ACTL6B, YBX1, LOC100996437, UNC5B, RNU6-92P, MYO9B, ENSG00000260669, EIF3B, ZC3HAV1, SLC1A5, FAM120B, NPR1, ANKRD13A, AC243585.2, TTC12, BBS2, ENSG00000281010, TCEAL4, TMCC1-DT, ZNF513, ENSG00000279691, SF3B4, NUDC, AL031056.1,
NCOR1, TSPAN14, TRGV7, P3H1, FSTL3, SELENOH, SHROOM1, ENSG00000260498, ENSG00000242814, FAU, CHTF18, PARP8, SOCS5, ELL3, BLOC1S6, RNU5E-1, ARF1, CDON, TUBG2, RAB11FIP2, FBXO33, AIM2, SNUPN, MSRB2, EHMT2,
TSNAXIP1, ENSG00000270670, PTGR2, CTDSPL, MARCHF2, SP110, UPRT, ENSG00000268889, RPS8, AGRN, ZNF304, UBR1, ENSG00000272894, SH2D7, DYNLT2, LINC02577, HEATR5B, ENSG00000228839, BCKDK, NFAT5, LEO1, ENSG00000198948, ISCU, NKAP, LINC02372,
AC127002.2, EP300-AS1, SSRP1, ELOVL2-AS1, PTGES2, ZNF497, NUCB2, IZUMO4, SLC35B4, HSDL2, CCDC142, ZNF581, SSX1, AC010761.2, FAM135A, SLC7A6, POP7, ZNF207, DHX34, SDHC, KAT7, SRP68, NEK11, BMP1, LINC02987,
SARM1, RNF8, DNAJB1, HSPA1A, ITGAV, PTAR1, CD8A, ATP5PF, RCHY1, SIRT3, ITPRIP, RAB40B, MTPN, HYOU1, RPL37A-DT, DGCR6L, EIF1, BLOC1S1, FAM86EP, TSC22D2, CCDC47, SCYL2, CREB3L2, STPG1, RPN2,
CLIC4, MNT, TNFRSF1B, MIR4757, TIMM8B, MGST2, TRIB1, ENSG00000253445, RNF14P2, MIGA1, AC010319.3, OTUD6B, MAMSTR, RNF185, MDC1, ENSG00000263020, AC087623.2, TRIM46, TRIM41, KRI1, SMARCD1, KDM3A, UQCC2, NCBP1, EFHC1,
WDR1, ENSG00000174840, RPS21, RPL15, ZNF22-AS1, FAM133B, CSHL1, SLC66A3, PARP11, AC100778.3, HFM1, ZNF37BP, CYB561D2, ENSG00000230530, ACTR1A, DPH5-DT, TPPP3, MKRN1, INPP5K, TCTN1, ZMYM4, CLPTM1, HARS1, DNAJA2, LOC101929270,
UBE2J2, KDM2A, EIF4G2, USP15, LINC01134, CEP68, ZNF169, ODAD1, ENSG00000251151, ENSG00000267740, CEBPZOS, ENSG00000251569, PPP2R5A, SGMS1, ENSG00000255145, POLDIP2, WDR83OS, TMEM150A, AAGAB, ASNSD1, SYDE1, AP3D1, SCG3, CCDC32, NOS1AP,
NAPB, BRD10, POLR3F, SNX27, AC092068.1, CHD1L, RAB19, RPL36, PIPOX, EIF5A, ENSG00000259235, MCMBP, CDV3, ENSG00000229388, MRGPRG-AS1, DPY19L3, ENSG00000233203, SLC12A4, ALCAM, ZSCAN5A-AS1, ENSG00000228432, ENSG00000268266, C19orf81, AL049780.2, ATXN10,
RFX5-AS1, SNRNP35, PRRT2, RNA5SP243, ENSG00000262099, CEP120, ZNF20, NUDT4, MDP1, AC004233.2, ZNF611, ATP6V0C, DHODH, TRIP13, PARGP1, NPPB, MIR9-3HG, TRIM59, AC005759.1, NOL6, AP1G1, CHCHD5, PRKAA1, FERRY3, SEC24A,
SCYL1, RUMY1, FBXL14, EXOC5, MAP3K14, DYM, ANTXR1, STOML2, SNORA16A, POM121C, R3HCC1L, ALG10, PPIL4, UBALD1, ATE1, ANAPC1, CNOT9, CENPA, VAV2, MAPK1, MIEF1, MOCS3, C1RL, SLC25A15, RNU7-1,
CLCN3, HBQ1, LOC105372430, EMC6, AFG3L1P, ZFC3H1, SH3BGRL3, AC055716.3, DCAKD, RNF41, DBF4, ENSG00000130703, NOP2, ENSG00000273155, LGMN, CEP170, SLC38A4-AS1, ANKHD1, API5, AIMP2, ENSG00000270316, KIF6, TBX1, IDS, NPIPB2,
AC092720.1, MAP4K5, LOC124900316, TEX2, RABL2A, WIZ, PIGV, RAB4A, PITPNA-AS1, EPS15, GXYLT1, AC098934.4, LYRM7, CCDC174, MPV17L2, FAM3C, USP40, ISY1-RAB43, VPS33A, CZIB-DT, SLC25A19, ENSG00000165121, AC007663.3, TRADD, FBF1,
MAP3K13, ZC3H10, PTPN12, CDK5RAP2, LSM2, NUDCD3, HELQ, PCDH18, ZNF235, SUPV3L1, SLC46A1, WRNIP1, AC133552.5, CYC1, MAP7-AS1, PARP9, LINC00881, BRCA1, INO80B-WBP1, NDUFAF2, YAE1, ELOC, RIPOR1, BLTP1, BEND6,
TUBGCP4, RNVU1-31, NKTR, TAF13, ANKRA2, ENSG00000258465, UBTF, HSPA6, ZNHIT2, AK6, SNX16, TBCEL, PHKB, ZNF132, SERTAD3-AS1, ZSCAN9, ENSG00000260927, CERCAM, ZNF718, LINC00662, CLDN12, SHMT1, CPEB1, TM4SF19-AS1, PRDM10,
HJV, HMGCL, ESPL1, BTN3A2, PDAP1, IDH2, ICMT, DLC1, TMEM147-AS1, ZBTB49, POLB, CDKL1, NORAD, CNTN2, DYNLT1, DUSP18, CALCOCO1, ENSG00000271784, GNGT2, RARS2, GFUS, TAPBPL, SUGP2, GLRX2, SLC39A13,
MIR378D2HG, NHLRC3, NUB1, FKBP15, ZBTB11, ISOC2, KLHL12, VPS13C, SURF4, EIF4ENIF1, RAB36, MED17, FEN1, ENSG00000274760, GTF3C5, ENSG00000268858, ZCRB1, RRAGC, CFAP184, CFLAR, ARTN, KIZ, ARID3B, UQCC5, ENSG00000247199,
SLC36A4, RIPK1, MPC1, OPA1, MBD4, STX18, PCBP1-AS1, KLHDC3, GLMN, AL353708.3, BBS5, PSAT1, GTF3C3, PNKP, ENSG00000261002, SNRNP200, PPA2, ZNF789, DPY19L1, RAN, ZNF229, RAP2C, GPBP1, MXD4, ENO4,
TCP11L1, RHBDD3, DNTTIP1, ENSG00000237298, KPNA5, ADGRE3, ZFP1, AP004609.3, RSRP1, GCLC, CS, ENSG00000172014, ENSG00000234518, AL357314.1, HDAC8, EIF5B, ZC3HC1, NEMP2, REEP4, ZNF644, DYNC2I2, DCAF17, EEIG1, SNORA24, ENSG00000111780,
ZNF543, FAM117B, ENSG00000253379, POLR2J2-UPK3BL1, CDC7, AC008655.2, MEGF9, ABT1, DESI2, HDAC6, RPL13P5, BACE1, CUL4B, ENSG00000141979, NEK6, ZNF142, ENSG00000254732, RBM33, POLR3H, ENSG00000257800, ENSG00000259060, ETFBKMT, ENSG00000235944, ZNF773, CCT7,
BAG1, TAX1BP1-AS1, NSUN5, SNIP1, ENSG00000262810, HMMR, FLYWCH2, ZNF599, RHCE, SLC39A3, ANKRD26, ENSG00000215878, ENSG00000283208, GEMIN8, ENSG00000214106, EEA1, PSME1, ENSG00000167807, ZNF658, DDX25, L3MBTL4, MIMS1, CD58, MIR22HG, ENSG00000235189,
SNRPG, AGBL2, NRAV, ANKRD42-DT, C11orf98, MAP3K7, PTPN18, GTF2A1-AS1, PRR11, THEM4, WDTC1, MAD2L1, ENSG00000254678, VCL, COG5, AC008608.2, AC006238.1, NCAPG2, MOCS1, GSKIP, TRABD-AS1, ALYREF, LOC105371240, NUDT6, UXT-AS1,
LSM7, ENSG00000244036, ENSG00000260874, AGK, NDUFA10, ATP11A, RRAS, TESC, AL445685.1, ENSG00000279174, RDH14, INTS6-AS1, ETV6, CGRRF1, CMAS, SNX17, TPR, UBR3, ZNF791, ENSG00000269514, MRPL46, ANKRD31, ZNF549, FOS, TRIO,
FZD1, WDR18, LOC105379109, ENGASE, PRDX1, NFYB, ERMN, PTGES2-DT, TDP1, TTC31, PCSK6-AS1, EYA3, DCK, CENPF, LINC01140, CASZ1, SNRPE, HMBS, RPL19, AC019131.1, SEM1, LIAS, HMOX1, ABCB8, ENSG00000268849,
BOD1L1, CHML, SNHG20, GNA15-DT, MRPL9, PDE6D, LYRM2, SUGT1P4-STRA6LP-CCDC180, AOPEP, MAGIX, ACTR3C, NUDT9, MAP3K5, ING1, IRF4, ABCB9, ENSG00000267188, NEK4, ENSG00000229862, TUT7, SREK1IP1, SYT3, UBFD1, AC110769.1, HSD17B8,
VAPA, RPP38, CAMKK2, SLC38A10, PXN-AS1, ENSG00000275121, KCTD18, LMBRD2, CLTCL1, PRMT3, PHF13, ENSG00000251003, C15orf61, AAMDC, HEATR1, PLSCR1, OBSL1, RAB3C, MMUT, ENSG00000277782, ZNF850-DT, VAPB, TMLHE, FTH1, DDI2,
UQCRQ, ACTR6, CCNO, TIGAR, ENSG00000152926, RN7SK, B2M, PRKCSH, ENSG00000206549, TRIM16L, ENSG00000260342, FZD9, RGS14, MDH1B, ZNF138, ENSG00000215447, PRP4K, ABHD11, ENO1-AS1, NUTM2B-AS1, ENSG00000228624, EIF4H, COXFA4, ZFYVE21, AC024267.6,
BICRA-AS2, ENSG00000273571, ALG10B, ZMAT2, ZNF75A, PIGB, SPAG17, KYAT3, TMEM216, COQ10B, CCDC83, GALK2, SULT6B1, FRG1, SOCS4, VTRNA1-3, TMEM120B, DCLRE1C, APOM, MARCHF5, AKR1A1, MAFF, SUPT5H, FGFR4, GPHRB,
ABHD17A, ENSG00000253917, BLTP3B, TMEM51-AS1, LINC02983, ELP6, NUP54, NDOR1, COQ8B, AC005288.1, RP9, RPLP0, ENSG00000279663, ENSG00000260735, CNIH4, ZNF708, PTPA, ABCA15P, LINS1, LNCOC1, PRIM1, ENSG00000255198, PRKD3-DT, SMTN, KANSL1L,
ENSG00000224647, CDKN1B, WDR24, LRPPRC, IZUMO1, TESK1, LINC00898, SSBP2, ENSG00000267598, RNF113A, ZNF286B, CCT8, ENSG00000227201, FAM184A, RNF103-CHMP3, STX4, COL9A2, MRPL36, PHF11, B3GAT3, MRPS12, KLHL2, STK17A, VDAC2, UTP18,
GIT1, CCNH, ZNF219, HEXD, CHORDC1, ALG1, ZNG1E, STK36, DCAF7, RCCD1, NAGLU, AC116025.2, ZNF550, SNX6, CEP126, DERL1, CAPN10-DT, PRKCQ-AS1, LINC02391, ENSG00000230216, NUP153, OMA1, SKI, SEPSECS, PKN2,
AC134772.1, ENSG00000267002, WIPF2, RALGAPA1, SATB2, LRRC46, INO80B, BTN3A3, HDDC2, ABCB6, ENSG00000283332, ZNF91, TEX9, TTC9B, AKR1D1, MPPE1, FEM1A, PSMD2, FUCA1, CHTOP, TXLNA, PDPR, IMPACT, RPL10, SAMD10,
RNMT, ZNF10, EMG1-1, RAB5B, POLR2G, CCDC77, TECPR1, TBC1D22A, HFE, ENSG00000256646, ZNF582, ZNF189, UBE2D1, P2RX4, CDC16, TTI1, CLN5, BFSP1, RELCH, CEP192, LNC-LBCS, SUN1, PAFAH2, BASP1-AS1, ENSG00000255073,
ATP2B1, NASP, SRSF11, ENSG00000234494, TPRG1L, TEX38, RPF2, SGSM3, AL358790.1, NDUFV3, RNA5SP174, RING1, INTS7, ZNF321P, FSD1L, AC132872.1, ZNF195, CDK2AP2, RASA1, ENSG00000256591, ENSG00000258704, ENSG00000277427, LOC100129344, VRK1, TXNDC12,
SNX13, FBXO16, RNF139, ENSG00000203321, IRAK1BP1, AC135012.2, IFIT3, RAD21, ZNF354B, LINC02018, ENSG00000279988, SLC9A8, HTATSF1, UNC50, C11orf24, WWOX, UBL4A, IDNK, TMCO6, OGFR, USP39, SLC66A2, ZNF713, CSMD1, PRMT2IP,
SNRPF, ZNF816-ZNF321P, DMAP1, ACD, HSF2BP, ENSG00000238221, ZNF586, STARD7, AC015795.1, RELT, SFT2D1, RBMS1, COXFA4L3, AL050403.2, SEC61B, APBB2, LRRC28, SRGAP2C, ENSG00000244239, RBL2, LIFR-AS1, ENSG00000261886, CCDC51, NYAP1, HDAC5,
HNRNPLL, DALRD3, PRRT3-AS1, IQANK1, AC116021.1, LINC00200, ENSG00000227959, KAT6A, SNRK, COPS8, SGPP2, H2BC11, ZNF775, TBX18, ELOB, ENSG00000229947, ATP13A2, DYNC2I1, AHDC1, LINC02800, B3GALT6, TMBIM4, LINC02722, MNX1, GSTO1,
UBB, ZNF671, RPL3, RBM12, GCA, HSD3B7, YRDC, SLC39A10, BRMS1L, RPL39L, ARMC1, PACRGL, NUSAP1, SLC25A35, ZNF518A, MRPS28, PDCL3, GLS, ZFP69B, ENSG00000254275, IER2, ISL2, ENSG00000283352, MIR7155, LOC105372705,
GPRIN1, PRPF6, SNORA13, SF1, ZFAND2A-DT, TTC32, SAMD4B, SNORD84, ENSG00000279140, ERF, TRIM36, RSU1, SCARNA2, SNHG19, YWHAG, SRBD1, WDR5, COX6C, UBE2H, LRPAP1, ENSG00000256007, NT5DC2, LARS1, MIEF2, SYCE3,
ENSG00000164053, NALT1, FA2H, PALS1, ZFYVE28, RAB23, EXOC6, ZNF71, LINC02323, QRICH1, ENSG00000254762, FXR2, HNRNPUL2, TMEM116, ATP6V1B2, SLC14A1, PRPF19, SUGT1P1, STAT2, MADD, AGAP1, HDGFL2, APBA3, ENSG00000272259, GAK,
ENSG00000227540, DR1, EFCAB7, ZNF558, RPS19, ZMAT3, C5orf15, LOC100422399, ENSG00000264668, AC012676.3, RAE1, PFDN1, UNG, C2orf92, CAPG, RPL5, HCG18, TRAPPC6B, SGO1, RPSAP31, BOLA3, CIPC, DPY19L3-DT, SARAF, DYNLRB2,
DPY30, AZIN2, NBDY, ZDHHC3, RN7SKP114, CFAP99, MTMR9LP, KLHDC2, SRPK1, ENSG00000124224, NHLRC2, SPINDOC, ST3GAL1, ZNF675, TMED5, GLTC1, ENSG00000267858, CTBP1-DT, KDELR2, DAXX, NUFIP2, RWDD2A, ENSG00000260430, ATP6V0D1-DT, SAXO2,
AC006449.6, DRC8, MORN5, PPAN-P2RY11, CORO6, ZNF362, ARSG, LYRM1, TMEM237, PRUNE1, TMEM184C, ARL2BP, LINC01779, AC012358.3, HSPH1, RBM22, CHEK2, ZBED4, ENSG00000262879, PRPF4, RNH1, RNFT1-DT, SMIM20, AC254629.1, AC087289.2,
ABCF2, MPI, IGLV4-69, AC084082.1, LZTS3, GLT8D2, SCG2, SQLE-DT, ARF4, SIRT4, KLHL11, ELOVL6, YWHAH, ENSG00000213904, PPP2R2A, MGAT4B, RNF145, CELSR2, PCGF6, SYS1, TTC14-DT, GALNT9, ARL2, MOCS2, SKA2,
WASF1, ZNG1B, CREBBP, NACC1, ARHGEF7, ANKRD12, MRPL28, MRPL57, IKBKB, NAMPT-AS1, VDAC3, ZNF821, KRABD2, ERBIN, LRATD2, SHCBP1, TRIM68, PUS3, EIF4E, CCDC157, EIF3A, DRC5, H4C1, H3P42, PRDX4,
LOC124902453, IBA57, ENSG00000276991, CABLES2, WDR27, KCP, TAF6L, NDUFS5, ARFIP2, TIPE1, NLRX1, SPI1, GUF1, ABHD18, ENSG00000273674, NUP35, UBE4A, SPEF1, SHPK, ENSG00000272146, BIRC2, ENSG00000178636, MIDN, FALEC, AC002310.4,
SDR42E1, ENSG00000272980, C8orf76, RPP25L, CDCA5, ZNF234, ENSG00000214646, RSPH3, TULP4, AL157813.1, SNW1, VWA7, SAMD12, ATP6V0A2, KIF13A, ATP4A, DCP2, CD83, CHD7, LACTB, GGA1, ENSG00000228933, PPP4R3B-DT, ENSG00000259424, NAA35,
MGST3, AC025287.2, RAB11B, ADAP2, TTC14, ENSG00000272086, MIS18BP1, RAB11A, TLCD5, ENSG00000237753, TMEM30A-DT, POFUT4, PLEKHB1, NSMCE1-DT, YTHDC1, HPS6, SPATA24, TASP1, ZNF8, TMX2, HSPBP1, MIPOL1, CARMIL3, PPCDC, VOPP1,
INHBE, RINT1, MRPL48, CRAT, ENY2, PSMD11, CYBC1, TAF10, AP000781.1, BBS9, BAZ2A, TWF1, ENSG00000272556, F12, LIN7B, UBE2A, ELP2, ONECUT2, KCNQ1OT1, SNORD58B, ZNF701, LINC01609, RNF24, VPS4A, BIN1,
ZNF135, SYF2, ENSG00000226007, PLEC, FAM222A-AS1, DGLUCY, CIMIP5, ARL2-SNX15, TSC22D4, NIPAL3, RCAN1, ALKBH3, SAT1, FKBP4, AP005329.3, SCAF11, PPTC7, ENSG00000276089, SNORD95, CCDC39-AS1, TRUB1, ENSG00000215790, SEPHS1, ENSG00000268163, RNU6ATAC,
AC004233.1, EDRF1-DT, ENSG00000273106, HCG20, LIPT2-AS1, OSGEPL1-AS1, EEF1AKMT1, RNF111, HMGXB3, AC090607.5, ASB16-AS1, LRP2BP, SLC25A26, RNY4, TENT4B, BZW1, STARD3NL, FGF8, RPS6, IFIH1, GGNBP2, PANK4, ILRUN-AS1, MED28, ENSG00000273189,
LAS1L, TERF1, EXD3, SURF2, INTS10, TRMT61B, CMC2, ZBTB34, ZNF711, TBC1D31, LAPTM4A, SLC11A2, ELN, MCM4, AC010761.5, DDX5, TMEM9, MAPK9, AC011481.1, CCT6A, NDUFAB1, ZNF688, FAM174A, PARPBP, CFAP298,
PITPNA, HDDC3, GOLT1B, SESN2, ENSG00000280778, ZNF706, PHKA2, PMS1, VRK3, DAD1, AC117394.2, PLK4, STX16-NPEPL1, TLCD2, SLC25A28, SH3GLB2, ARL16, SLC16A1, MAP4K3, TMC8, SNRNP48, NKAIN4, TMEM126B, EEF1B2, ATP2B4,
ARFGEF1-DT, FBXW9, VKORC1, HCG9, SUGT1, SPEF2, EI24, PHF14, CFAP221, AC104564.4, MRPL14, SIAE, PTPRN2, DNAAF1, TXN, ADGRE5, PSKH1, ENSG00000262587, ENSG00000280734, IGLV3-19, ZFP36L1, FIP1L1, AL132857.1, ARPC2, SENP2,
GLRX3, DNAJA1, MRPL4, ZNF382, LINC01898, TUT1, FGD5-AS1, SMG8, SSB, CRTC1, DLG4, MST1, SNAP25-AS1, TBC1D10A, DNAJC12, GEMIN4, BRF2, MIR191, DSE, CCT6P1, DLX4, C9orf72, TPGS1, MAD1L1, RNU11,
Z98752.4, EMC4, RPL29, INTS15, ANAPC10, AC245140.2, H4C5, ASXL1, HDAC4-AS1, AL158835.2, NUP50-DT, HSPA2-AS1, MYSM1, TOGARAM1, FAM219A, COMMD3-BMI1, ZNF836, CDC25C, ARMH3, ZNF879, DDX60, OSBPL9, ZNF23, NUP88, DCDC1,
PRKCI, CD33, ALDH16A1, ARMC12, ANKRD11, LRRC59, ARAF, MARF1, ENSG00000280046, EXOC6B, SLC38A2-AS1, LASP1, ZNF740, DAGLA, MIR4512, SLC35A1, ZNF44, CBR3-AS1, SLC60A1, SLC9A6, CLTC, AL732314.6, HINFP, CEMP1, MOSPD2,
IVNS1ABP, LINC01607, EME1, STAU2, ARHGEF12, RPS15, TOB2, ARL8B, PIERCE1, LAMP1, ATRX, IQCE, MIR4479, IFT74-AS1, TMEM232, EPS15L1, TOB1-AS1, MZF1, TTBK2, NUBP2, HOOK3, TAX1BP1, FOXP4, CCDC12, TNFAIP1,
THRAP3, UBXN2A, DHRS13, PRXL2B, USP53, ENSG00000244513, HES4, HEBP2, PKP3, TMEM205, CENPE, MSTO1, DNPEP-AS1, SPC25, SLC17A5, ATF6-DT, GNAT2, SAV1, ZNFX1, PARD6B, TMEM198, TRIM33, PEDS1, PWWP2A, LINC03009,
NEURL4, TRIM38, LIPT1, HSPA1B, NCOA7, SNORD45C, ARL14EP, MEIS1, DDX54, ZNF277, GDF15, WHR1, ENSG00000249740, SRSF10, AEBP2, ZNF484, CYFIP1, AP001432.1, BICD1, KIF5C, ZMAT5, AFF4, TPD52L1, ENSG00000279048, RPL27,
GTF2E2, AL008635.1, IPO9-AS1, TCP1, GRIN3B, TCF25, RILP, TOMM34, PHF1, SIPA1L1, FIG4, NEIL1, TUBB2A, RRP12, TMEM160, SRGAP2, TVP23C-CDRT4, UNC13D, EDEM2, NOXO1, SBNO1, GOLGA1, ADAR, AC068831.6, FN3KRP,
MBD3L1, MTMR1, ENSG00000262481, HCFC2, ENSG00000271741, C2orf42, ENSG00000268230, PHPT1, STAT3, SRSF7, ZKSCAN7, SERPINB5, DNAH14, HSPD1, TBC1D19, UBE2E2-DT, ENSG00000253981, SVIP, PDHA1, PRPF38B, TMEM50B, RNU5D-1, XRCC3, CORO1C, RPRD1A,
ENSG00000260081, REL, THAP4, CDC42EP4, MPHOSPH10, KAT2A, PPP6R1, ENSG00000230337, CCDC40, PIERCE2, HLTF-AS1, FZD3, UBE2G2, NECAP2, CYBA, GLIS3, MINCR, LARS2, KCTD3, ENSG00000259826, GOLM2, DPAGT1, FAM111A-DT, SHQ1, ENSG00000269473,
MPDU1, POLL, ARRDC3-AS1, VTI1B, PIP5KL1, DLD, RTL10, TSPAN13, PRAG1, ENSG00000232104, LGALS8-AS1, HSD17B11, Z98884.1, MOB3C, CLTB, NUMBL, FUBP1, PEX16, TMEM218, VPS37D, AGO1, CREBRF, NCK2, PDPR2P, RAB6A,
BHLHE40, RMP64, UFD1, DEDD2, COPS3, PKHD1L1, ZNF570, TXNL1, B4GAT1-DT, WDR93, ACY1, ZSCAN2, GATAD2B, EIF3K, PKIB, STX1A, ZNF83, ESCO2, NAA30, NCOR2, SDE2, MRPS5, SENP8, NKAPD1, DHRS7B
